GO term: tRNA (guanosine(9)-N1)-methyltransferase activity
Species: Schizosaccharomyces pombe
Database: Gene Ontology annotations
Description: Catalysis of the reaction: guanosine9 in tRNA + S-adenosyl-L-methionine = H+ + N1-methylguanosine9 in tRNA + S-adenosyl-L-homocysteine.
Identifier: GO:0052905
Synonyms: tRNA (guanine(9)-N(1))-methyltransferase activity; tRNA (guanosine(9)-N(1))-methyltransferase activity; tRNA (guanosine(9)-N1-)-methyltransferase activity
Parent terms: is a tRNA (guanine) methyltransferase activity
Aspect: molecular function
Evidence codes: IDA direct assay; IEA electronic annotation

Genes annotated directly (1):
- trm10 (tRNA m(1)G methyltransferase Trm10): enables, IDA (has input SPOM_SPATRNAGLY.01) PMID:24081582; IDA (has input SPOM_SPATRNAGLY.02) PMID:24081582; IDA (has input SPOM_SPBTRNAGLY.03) PMID:24081582; IDA (has input SPOM_SPBTRNAGLY.06) PMID:24081582; 5 more
